somatic hypermutation of immunoglobulin genes
Xenopus tropicalis, Gene Ontology annotations

Mutations occurring somatically that result in amino acid changes in the rearranged V regions of immunoglobulins.

Identifier: GO:0016446
Synonyms: somatic hypermutation of antibody genes
Parent terms: is a somatic diversification of immune receptors via somatic mutation; is a somatic diversification of immunoglobulins
Aspect: biological process
Evidence codes: IBA biological aspect of ancestor

Genes annotated directly (3):
- hmces (5-hydroxymethylcytosine binding, ES cell specific): involved in, IBA
- pms2 (PMS1 homolog 2, mismatch repair system component): involved in, IBA
- mlh1 (mutL homolog 1): involved in, IBA
